# regulation of sodium ion transmembrane transport

Organism: Gallus gallus
Source: Gene Ontology annotations
Aspect: biological process
Evidence codes: IEA electronic annotation

Any process that modulates the frequency, rate or extent of sodium ion transmembrane transport.

Genes annotated directly: involved in, IEA (5):
CAV3, WNK1, PTPN3, DMD, SNTA1

Further genes annotated to more specific terms (9):
CHP1, OSR1, TESC, ATP1B3, FXYD6, STK39, PCSK9, COMMD1, ATP1B1

Identifier: GO:1902305
Synonyms: regulation of sodium ion membrane transport
Parent terms: is a regulation of sodium ion transport; is a regulation of monoatomic cation transmembrane transport
Regulates: regulates sodium ion transmembrane transport
Child terms with annotated genes: negative regulation of sodium ion transmembrane transport (4); positive regulation of sodium ion transmembrane transport (5); regulation of sodium ion export across plasma membrane (3); regulation of sodium ion import across plasma membrane (1); regulation of sodium ion transmembrane transporter activity (2)
